Transcription factor: Zfp316 (zinc finger protein 316)
Species: Mus musculus
Database: DoRothEA, low-confidence levels D and E
Confidence scale: A (highest, curated) to E (lowest, predicted from motifs or co-expression)

Confidence E, positive mode of regulation (494):
2310033P09Rik, 3110040N11Rik, Abcc10, Abcd4, Abhd17a, Acap3, Acin1, Actr1b, Actr2, Adat3, Akap8l, Akt2, Alox12, Amdhd2, Amh, Anapc2, Ankhd1, Ankle1, Ankrd11, Ankrd13d, Ankrd52, Ankrd9, Anks3, Ano8, Antkmt,
Ap2a2, Ap3b1, Ap3d1, Ap5z1, Arap1, Arfgap1, Arhgef1, Arhgef11, Arhgef7, Arid3b, Armc5, Arrdc1, Asb1, Asic3, Asxl1, Atg4b, Atn1, Atp13a1, Atp6v0a1, Atxn2l, Atxn7l2, Axin1, B020011L13Rik, Bax, Bbs5,
Bicra, Brat1, Brd1, Brd9, Brf1, Btbd2, Cabin1, Cactin, Camta2, Capn10, Catsperh, Ccdc25, Ccnl2, Cd2bp2, Cdan1, Cdc25b, Cdk11b, Cdk9, Celf1, Cenpt, Cfap410, Cherp, Chkb, Chmp1a, Ciz1,
Clasrp, Clcn7, Clk2, Cmtr1, Cnot3, Cops4, Cpne1, Cpsf4, Cpsf7, Cramp1, Crocc, Crtc1, Crtc2, Csnk1d, Ctbp1, Ctc1, Cttn, Cul9, Cxxc1, Cyhr1, Dcun1d2, Ddx39b, Ddx51, Def8, Dennd4b,
Dgat1, Dgcr8, Dgkq, Dgkz, Dido1, Dip2a, Dlg4, Dmap1, Dnhd1, Dnmt3a, Dph1, Dph7, Dpp7, Drc3, Dtx3, Dvl1, Dvl2, Dvl3, E4f1, Ebf4, Edc4, Egfl8, Egln2, Ehmt1, Elmo3,
Eml3, Engase, Entr1, Ep400, Ercc3, Esrra, Etfrf1, Exoc3, Fam193b, Fam219a, Fam229a, Fbrs, Fbrsl1, Fbxl12, Fbxl19, Fbxl6, Fbxl8, Fbxo46, Fchsd1, Fem1a, Fem1al, Fhip2b, Fiz1, Gak, Gatd1,
Gga1, Gga2, Gga3, Ghitm, Gigyf1, Git1, Gmeb2, Gnb3, Gpat4, Gpr35, Gps2, Gripap1, Grk2, Gtf3c1, Gtpbp2, Gtpbp3, Gtpbp6, Haghl, Hdac3, Hdac6, Hdac7, Hectd3, Hgs, Hic2, Higd1a,
Hook2, Hps1, Hsf1, Hyi, Idua, Ift140, Ikbkg, Ilkap, Inafm1, Ing5, Ino80b, Inpp5e, Inppl1, Ints1, Ints11, Ints15, Irf2bp1, Irf3, Itfg1, Kat2a, Kat8, Kdm2a, Kdm4b, Khnyn, Khsrp,
Kifc2, Klc1, Klc2, Klhdc4, Kmt2b, Kmt5c, Krabd3, Lama5, Ldb1, Lemd2, Leng8, Lime1, Lin37, Lmbr1l, Lmf2, Lrch4, Lrfn4, Lrrc14, Ltbp3, LTO1, Luc7l, Ly6g5b, Lztr1, Lzts2, Madd,
Maea, Maml1, Man2a2, Map2k7, Map3k10, Map4k2, Mapk8ip3, Mapkbp1, Mapre3, Mark2, Maskbp3, Mau2, Maz, Mbd1, Mbd6, Mcm3ap, Mcrip2, Med12, Med15, Men1, Mettl22, Mgat4b, Mib2, Mier2, Miga2,
Mink1, Mllt6, Mogs, Mov10, Mrnip, Mroh1, Mrpl38, Mta1, Mtg2, Mtmr3, Mxd3, Myo9b, Mzf1, Nckap5l, Ncor2, Ndor1, Ndst2, Nelfa, Neurl4, Nfrkb, Nisch, Npepl1, Nrf1, Nubp2, Nxf1,
Ogfr, P4htm, Pacs2, Parp10, Parp6, Pbx2, Pcgf3, Pcnt, Pcnx3, Pdcd10, Pelp1, Phf1, Phf12, Phrf1, Pi4kb, Pias4, Pick1, Pidd1, Pisd, Pitpnm2, Pkd1, Plcg1, Plec, Plekhj1, Plxna1,
Plxna3, Pmpca, Pnpla7, Pofut2, Polrmt, Pom121, Pomt1, Pou6f1, Ppp1r12c, Ppp1r26, Ppp1r37, Ppp1r9b, Ppp6r2, Prdm15, Prkrip1, Prpf31, Prpf40b, Prr14, Prss53, Ptcd1, Ptdss2, Ptpn23, Pusl1, Rab24, Rab2a,
Rab40c, Rabl6, Ranbp10, Ranbp3, Rbm33, Rbm5, Rbm6, Repin1, Rexo1, Rfng, Rgl2, Rgs12, Rhbdl1, Rhoa, Rhof, Rhot2, Ring1, Ripor1, Rnaseh2c, Rnf166, Rnf215, Rnf44, Rnps1, Rubcn, Rxrb,
Safb, Safb2, Sart1, Sat2, Sbf1, Scaf1, Scamp4, Scrib, Sdhd, Sdr39u1, Sec14l4, Sec31b, Septin2, Sf1, Sf3a2, Sfswap, Sgsm2, Sh2b1, Sin3b, Sipa1, Sirt7, Slc26a11, Slc4a2, Slc75a1, Smg5,
Smpd4, Snapc4, Snrnp70, Sox12, Spaca6, Spg7, Spns1, Spout1, Spsb3, Srcap, Srrm2, Ssbp4, Stard3, Stat6, Stk11, Stk11ip, Stk25, Stk36, Strip1, Strn4, Sugp1, Sugp2, Supt5, Syap1, Syce1l,
Syngap1, Syvn1, Taf1c, Taok2, Tbc1d10b, Tbc1d13, Tbc1d20, Tbcd, Tbkbp1, Tcf25, Tcof1, Ten1, Tent4a, Tepsin, Timm44, Tjap1, Tmem240, Tmem259, Tmem86b, Tmem94, Tnk2, Tnrc6a, Tor2a, Tpcn1, Tpra1,
Trabd, Trappc12, Trim11, Trim28, Trim41, Trmt2a, Tsc2, Tspoap1, Tubgcp6, Tyk2, U2af2, Uap1l1, Ubald1, Ubap1l, Ube2j2, Uckl1, Ucn, Ucp3, Urgcp, Usf2, Usp19, Usp20, Usp21, Vamp7, Vbp1,
Wbp1, Wdr5, Wdr6, Wdr90, Wrap73, Xrcc3, Ydjc, Ywhab, Ywhaq, Ywhaz, Zbtb17, Zbtb40, Zbtb45, Zc3h18, Zdhhc18, Zdhhc8, Zfand2b, Zfp141, Zfp202, Zfp276, Zfp282, Zfp335, Zfp358, Zfp384, Zfp386,
Zfp414, Zfp444, Zfp512b, Zfp523, Zfp579, Zfp580, Zfp719, Zfp746, Zfp784, Zfp787, Zfp865, Zfy1, Zfy2, Zfyve27, Zgpat, Zkscan17, Zmiz2, Zmym3, Zswim8
